Compounds and their targets, DGIdb
Organism: Homo sapiens
Each line gives the genes, then the name.

FLT3 (JAX-CKB) -> NMS-P088
FLT3 (JAX-CKB) -> A-419259
FLT3 (JAX-CKB) -> FLT3/CD3 Fabsc antibody
FLT3 (JAX-CKB) -> CCT137690
FLT3 (JAX-CKB) -> ANTI-FLT3/CD3 BISPECIFIC ANTIBODY CLN-049
FLT3 (JAX-CKB) -> PHI-101
FLT3 (JAX-CKB) -> FLT3/CDK4/6 INHIBITOR FLX925
FLT3 (JAX-CKB) -> LT-171-861
FLT3 (JAX-CKB) -> SHP2 INHIBITOR ERAS-601
FLT3 (JAX-CKB) -> MRX-2843
FLT3 (JAX-CKB) -> FLT3 INHIBITOR BMF-500
FLT3 (JAX-CKB) -> MELK INHIBITOR OTS167
FLT3 (JAX-CKB) -> HSP90 INHIBITOR LAM-003
FLT3 (JAX-CKB) -> AGS62P1
FLT3 (JAX-CKB) -> FN-1501
FLT3 (JAX-CKB) -> PLM-101
FLT3 (JAX-CKB) -> Ki23819
FLT3 (JAX-CKB) -> UNC1666
FLT3 (JAX-CKB) -> IACS-13909
FLT3 (JAX-CKB) -> HC-7366
FLT3 (JAX-CKB) -> DENFIVONTINIB HYDROCHLORIDE
FLT3 (JAX-CKB); AXL (TTD); MERTK (TTD) -> ONO-7475
FLT3 (JAX-CKB); BCL2 (inhibitor; ChEMBL) -> APG-2575
FLT3 (JAX-CKB); IDH2 (inhibitor; CGI, CIViC, FDA, GuideToPharmacology, JAX-CKB, OncoKB, PharmGKB); IDH1 (TTD) -> ENASIDENIB
FLT3 (JAX-CKB); JAK2 (JAX-CKB) -> NVP-BSK805
FLT3 (JAX-CKB); JAK2 (JAX-CKB) -> NVP-BVB808
FLT3 (JAX-CKB); KMT2A (JAX-CKB) -> REVUMENIB
FLT3 (JAX-CKB); PDGFRB (inhibitor; GuideToPharmacology) -> AGL 2043
FLT3 (JAX-CKB); SELE (TTD); CXCR4 (TTD) -> GMI-1359
FLT3 (OncoKB) -> High Dose Chemotherapy
FLT3 (agonist; ChEMBL) -> CDX-301
FLT3 (binder; ChEMBL) -> AMG553
FLT3 (inhibitor; ChEMBL) -> FLYSYN
FLT3 (inhibitor; ChEMBL) -> IMC-EB10
FLT3 (inhibitor; ChEMBL); AXL (inhibitor; ChEMBL) -> GILTERITINIB FUMARATE
FLT3 (inhibitor; ChEMBL); IKBKB (inhibitor; ChEMBL) -> AS-602868
FLT3 (inhibitor; ChEMBL); JAK2 (inhibitor; ChEMBL) -> PACRITINIB CITRATE
FLT3 (inhibitor; ChEMBL, GuideToPharmacology); ABL1 (inhibitor; ChEMBL); EGFR (inhibitor; ChEMBL) -> RUSERONTINIB
FLT3 (inhibitor; ChEMBL, GuideToPharmacology); KIT (inhibitor; GuideToPharmacology) -> AKN-028
FLT3 (inhibitor; GuideToPharmacology) -> FLT-3 INHIBITOR III
